regulation of anatomical structure morphogenesis
Homo sapiens, Harmonizome dataset GO Biological Process Annotations 2025

Any process that modulates the frequency, rate or extent of anatomical structure morphogenesis. (Gene Ontology, GO_0022603)

Link: http://amigo.geneontology.org/amigo/term/GO:0022603
Set type: biological process
Association: gene-biological process associations from curated gene annotations
Measurement: association by literature curation

Genes (128):
- SARM1 (sterile alpha and TIR motif containing 1)
- CLASP1 (cytoplasmic linker associated protein 1)
- GPNMB (glycoprotein nmb)
- CLASP2 (cytoplasmic linker associated protein 2)
- EPHA4 (EPH receptor A4)
- RAPGEF3 (Rap guanine nucleotide exchange factor 3)
- SHANK3 (SH3 and multiple ankyrin repeat domains 3)
- PIK3CG (phosphatidylinositol-4,5-bisphosphate 3-kinase catalytic subunit gamma)
- LEP (leptin)
- OR10J5 (olfactory receptor family 10 subfamily J member 5)
- MAPT (microtubule associated protein tau)
- ZNF135 (zinc finger protein 135)
- POGLUT1 (protein O-glucosyltransferase 1)
- ARC (activity regulated cytoskeleton associated protein)
- ZMYM4 (zinc finger MYM-type containing 4)
- ARHGAP44 (Rho GTPase activating protein 44)
- VASH2 (vasohibin 2)
- TGFB1 (transforming growth factor beta 1)
- FITM2 (fat storage inducing transmembrane protein 2)
- CRB2 (crumbs cell polarity complex component 2)
- FMNL2 (formin like 2)
- SPARC (secreted protein acidic and cysteine rich)
- IL6 (interleukin 6)
- CEACAM1 (CEA cell adhesion molecule 1)
- VPS72 (vacuolar protein sorting 72 homolog)
- ERBB2 (erb-b2 receptor tyrosine kinase 2)
- MEF2C (myocyte enhancer factor 2C)
- CHN1 (chimerin 1)
- BRSK1 (BR serine/threonine kinase 1)
- SRCIN1 (SRC kinase signaling inhibitor 1)
- RNASEH1 (ribonuclease H1)
- CAMSAP1 (calmodulin regulated spectrin associated protein 1)
- KNDC1 (kinase non-catalytic C-lobe domain containing 1)
- ABI3 (ABI family member 3)
- NF1 (neurofibromin 1)
- SIPA1L1 (signal induced proliferation associated 1 like 1)
- LZTS3 (leucine zipper tumor suppressor family member 3)
- ETS1 (ETS proto-oncogene 1, transcription factor)
- FGF13 (fibroblast growth factor 13)
- EPHB3 (EPH receptor B3)
- STAT2 (signal transducer and activator of transcription 2)
- SH3D19 (SH3 domain containing 19)
- PDZD8 (PDZ domain containing 8)
- TNFAIP3 (TNF alpha induced protein 3)
- ARHGEF7 (Rho guanine nucleotide exchange factor 7)
- LZTS1 (leucine zipper tumor suppressor 1)
- MTCH2 (mitochondrial carrier 2)
- DLL1 (delta like canonical Notch ligand 1)
- INF2 (inverted formin 2)
- CDX2 (caudal type homeobox 2)
- FGFR2 (fibroblast growth factor receptor 2)
- KRIT1 (KRIT1 ankyrin repeat containing)
- PLXND1 (plexin D1)
- LARP4 (La ribonucleoprotein 4)
- ARHGAP35 (Rho GTPase activating protein 35)
- WTIP (WT1 interacting protein)
- GSK3B (glycogen synthase kinase 3 beta)
- BMPER (BMP binding endothelial regulator)
- FYCO1 (FYVE and coiled-coil domain autophagy adaptor 1)
- SDC2 (syndecan 2)
- MARK2 (microtubule affinity regulating kinase 2)
- PDCD10 (programmed cell death 10)
- SFRP1 (secreted frizzled related protein 1)
- HECW1 (HECT, C2 and WW domain containing E3 ubiquitin protein ligase 1)
- CXCL13 (C-X-C motif chemokine ligand 13)
- LRRK2 (leucine rich repeat kinase 2)
- HMOX1 (heme oxygenase 1)
- PID1 (phosphotyrosine interaction domain containing 1)
- RC3H1 (ring finger and CCCH-type domains 1)
- DAG1 (dystroglycan 1)
- ABI2 (abl interactor 2)
- VASH1 (vasohibin 1)
- ZMYM6 (zinc finger MYM-type containing 6)
- KRT1 (keratin 1)
- BCL9L (BCL9 like)
- ADGRA2 (adhesion G protein-coupled receptor A2)
- PKN2 (protein kinase N2)
- CAPZB (capping actin protein of muscle Z-line subunit beta)
- PPFIA2 (PPFI scaffold protein A2)
- CLDN4 (claudin 4)
- KIF13B (kinesin family member 13B)
- PHLDB2 (pleckstrin homology like domain family B member 2)
- NEDD4L (NEDD4 like E3 ubiquitin protein ligase)
- NEDD4 (NEDD4 E3 ubiquitin protein ligase)
- ZDHHC15 (zDHHC palmitoyltransferase 15)
- PKN1 (protein kinase N1)
- CDK5 (cyclin dependent kinase 5)
- CDX1 (caudal type homeobox 1)
- GDNF (glial cell derived neurotrophic factor)
- FERMT2 (FERM domain containing kindlin 2)
- TNIK (TRAF2 and NCK interacting kinase)
- CCM2 (CCM2 scaffold protein)
- HECW2 (HECT, C2 and WW domain containing E3 ubiquitin protein ligase 2)
- PDE3B (phosphodiesterase 3B)
- TSPAN12 (tetraspanin 12)
- ZMYM3 (zinc finger MYM-type containing 3)
- SP100 (SP100 nuclear body protein)
- TANC2 (tetratricopeptide repeat, ankyrin repeat and coiled-coil containing 2)
- PHLDB1 (pleckstrin homology like domain family B member 1)
- CYRIB (CYFIP related Rac1 interactor B)
- MYO19 (myosin XIX)
- NSMF (NMDA receptor synaptonuclear signaling and neuronal migration factor)
- RAP2A (RAP2A, member of RAS oncogene family)
- CHRNA3 (cholinergic receptor nicotinic alpha 3 subunit)
- CHRNB2 (cholinergic receptor nicotinic beta 2 subunit)
- EPHA2 (EPH receptor A2)
- WARS1 (tryptophanyl-tRNA synthetase 1)
- EGLN1 (egl-9 family hypoxia inducible factor 1)
- SEMA4D (semaphorin 4D)
- BRSK2 (BR serine/threonine kinase 2)
- STRIP1 (striatin interacting protein 1)
- EFNA5 (ephrin A5)
- KIF1A (kinesin family member 1A)
- HTATIP2 (HIV-1 Tat interactive protein 2)
- CDK5R1 (cyclin dependent kinase 5 regulatory subunit 1)
- CTNNB1 (catenin beta 1)
- FLT4 (fms related receptor tyrosine kinase 4)
- LRRC4C (leucine rich repeat containing 4C)
- LFNG (LFNG O-fucosylpeptide 3-beta-N-acetylglucosaminyltransferase)
- ADGRB3 (adhesion G protein-coupled receptor B3)
- MARCHF5 (membrane associated ring-CH-type finger 5)
- PHIP (PHIP subunit of CUL4-Ring ligase complex)
- CLDN3 (claudin 3)
- BCL6 (BCL6 transcription repressor)
- PDLIM5 (PDZ and LIM domain 5)
- EMP2 (epithelial membrane protein 2)
- ZRANB1 (zinc finger RANBP2-type containing 1)
- TBX1 (T-box transcription factor 1)
